Organism: Rattus norvegicus
Source: Alliance of Genome Resources disease annotations
Evidence codes: IEA electronic annotation

Associated genes (1):
- Fanci: implicated via orthology, IEA based on FANCI (Hsa)

Disease: Fanconi anemia complementation group I
A Fanconi anemia that has material basis in homozygous or compound heterozygous mutation in the FANCI gene on chromosome 15q26.
Identifier: DOID:0111091
Synonyms: FANCI; FANCI-related disorder
Parent terms: is a autosomal recessive disease; is a Fanconi anemia
